# CiD

Organism: Danio rerio
Source: ZFIN single-gene phenotypes, by affected structure or process
Aspect: zebrafish anatomy

A interneuron of the spinal cord with an ipsilateral axon that extends ventral to the Mauthner axon then turns dorsally  and caudally and sometimes has a minor ascending branch.

Genes whose perturbation gives this phenotype (6):
- dla (deltaA): (increased amount) nns5Tg + MO4-dla ZDB-PUB-140513-80
- dll4 (delta like canonical Notch ligand 4): (increased amount) nns5Tg + MO2-dll4 ZDB-PUB-140513-80
- dolk (dolichol kinase): (cell body mislocalised) dolk<p420/p420>; nns18Tg; nns19Tg ZDB-PUB-210602-11; (cell body increased amount) dolk<p420/p420>; nns18Tg; nns19Tg ZDB-PUB-210602-11
- lfng (LFNG O-fucosylpeptide 3-beta-N-acetylglucosaminyltransferase): (increased amount) WT + MO2-lfng ZDB-PUB-090629-29
- mib1 (MIB E3 ubiquitin protein ligase 1): (increased amount) mib1<ta52b/ta52b> ZDB-PUB-140513-80; (increased amount) mib1<ta52b/ta52b> ZDB-PUB-080825-21; (increased amount) nns5Tg + MO1-mib1 ZDB-PUB-140513-80
- notch1a (notch receptor 1a): (increased amount) nns5Tg + MO3-notch1a + MO4-notch1a ZDB-PUB-140513-80; (increased amount) notch1a<tp37/tp37> ZDB-PUB-090629-29

Identifier: ZFA:0005233
Synonyms: circumferential descending interneuron; commissural descending interneurons
Parent terms: is a spinal cord interneuron
